Organism: Homo sapiens
Source: MSigDB 2026.2.Hs, GO biological process

Members (67):
FSHR, NMU, SLC2A2, NADK, CGA, EPHA5, PDE8B, SYBU, PTPRN, CLTRN, UCP2, DYNLL1, RAC1, ADCY5, GCG, STXBP4, RFX6, SLC9B2, PLA2G6, PTPRN2, CACNA2D1, KCNK16, ADCY8, SRI, ABCA12,
TUNAR, ADRA2A, KLF7, MLXIPL, PPARD, NR1H4, BRSK2, RAB11B, TRPM5, EFNA5, MRGPRE, CARTPT, NR1D1, BAIAP3, GPLD1, TRPA1, HLA-DRB1, CDK16, PRKACA, FOXA2, GHRL, GNAS, OSBP, CAMP, PRKN,
JAGN1, GPRC6A, CACNG4, RAB11FIP5, STX4, C2CD2L, RAB11FIP2, ARRB1, ABCC8, PPP3CB, ALDOA, FSHB, TRPM4, SELENOT, PIM3, ZBED6, OXCT1

Gene list: GOBP_INSULIN_SECRETION_INVOLVED_IN_CELLULAR_RESPONSE_TO_GLUCOSE_STIMULUS
insulin secretion involved in cellular response to glucose stimulus
Exact source: GO:0035773
